Gene set: H3K4me3_cardiac muscle cell_hg19_1
Species: Homo sapiens
Database: Harmonizome dataset ENCODE Histone Modification Site Profiles
Set type: histone modification site profile
Association: gene-histone modification site profile associations by modification of histone near gene in cell line
Measurement: histone DNA-binding by ChIP-seq

Genes (2161):
A1BG-AS1 A4GALT AAAS AACS AADAT AAGAB AAK1 AAMDC AAMP AANAT AAR2 AARD AARS1 AARS2 AARSD1 AASDH AASDHPPT AASS AATF ABAT ABCA1 ABCA11P ABCA17P ABCA2 ABCA3
ABCA5 ABCA6 ABCA7 ABCA8 ABCA9 ABCB10 ABCB4 ABCB6 ABCB7 ABCB8 ABCB9 ABCC1 ABCC10 ABCC3 ABCC4 ABCC5 ABCC6 ABCC6P1 ABCC6P2 ABCD1 ABCD2 ABCD3 ABCD4 ABCE1 ABCF2
ABCF3 ABCG2 ABCG4 ABHD1 ABHD10 ABHD11 ABHD12 ABHD12B ABHD13 ABHD14A ABHD14A-ACY1 ABHD14B ABHD15 ABHD17A ABHD17B ABHD17C ABHD18 ABHD2 ABHD3 ABHD4 ABHD5 ABHD6 ABHD8 ABI1 ABI2
ABI3 ABI3BP ABL1 ABL2 ABLIM2 ABLIM3 ABO ABRACL ABT1 ABTB1 ABTB2 ABTB3 ACAA1 ACAA2 ACACA ACAD10 ACAD11 ACAD8 ACAD9 ACADL ACADM ACADS ACADSB ACADVL ACAP2
ACAP3 ACAT1 ACAT2 ACBD3 ACBD4 ACBD5 ACBD6 ACBD7 ACCS ACD ACE ACER2 ACER3 ACHE ACIN1 ACKR3 ACLY ACO1 ACO2 ACOT12 ACOT13 ACOT2 ACOT4 ACOT7 ACOT8
ACOT9 ACOX1 ACOX2 ACOX3 ACP1 ACP2 ACP5 ACP6 ACRBP ACSF2 ACSF3 ACSL1 ACSL3 ACSL4 ACSL6 ACSM3 ACSS1 ACSS2 ACSS3 ACTA2 ACTB ACTC1 ACTG1 ACTL10 ACTL6A
ACTMAP ACTN1 ACTN2 ACTN3 ACTN4 ACTR10 ACTR1A ACTR1B ACTR2 ACTR3 ACTR3B ACTR3C ACTR5 ACTR6 ACTR8 ACTRT3 ACVR1 ACVR1B ACVR1C ACVR2A ACVR2B ACVRL1 ACY1 ACYP1 ACYP2
ADA ADAM10 ADAM11 ADAM12 ADAM15 ADAM17 ADAM19 ADAM22 ADAM23 ADAM32 ADAM33 ADAM5 ADAM9 ADAMTS1 ADAMTS10 ADAMTS12 ADAMTS14 ADAMTS15 ADAMTS17 ADAMTS18 ADAMTS19 ADAMTS2 ADAMTS20 ADAMTS3 ADAMTS4
ADAMTS5 ADAMTS6 ADAMTS7 ADAMTS8 ADAMTS9 ADAMTS9-AS2 ADAMTSL1 ADAMTSL3 ADAMTSL4 ADAMTSL5 ADAP1 ADAP2 ADAR ADARB1 ADAT1 ADAT2 ADAT3 ADCK1 ADCK2 ADCK5 ADCY1 ADCY3 ADCY4 ADCY5 ADCY6
ADCY9 ADCYAP1 ADD1 ADD2 ADD3 ADGB ADGRA2 ADGRA3 ADGRB2 ADGRB3 ADGRD1 ADGRD2 ADGRE2 ADGRE5 ADGRF3 ADGRF4 ADGRG2 ADGRG6 ADGRL1 ADGRL2 ADGRL4 ADGRV1 ADH5 ADHFE1 ADI1
ADIPOR1 ADIPOR2 ADIRF ADISSP ADK ADM ADM2 ADM5 ADNP ADNP2 ADO ADORA1 ADORA2A-AS1 ADORA2B ADPGK ADPRH ADPRM ADPRS ADRA1A ADRA1B ADRA1D ADRA2A ADRA2B ADRA2C ADRB1
ADRB2 ADRB3 ADRM1 ADSL ADSS1 ADSS2 AEBP1 AEBP2 AEN AFAP1 AFAP1L1 AFAP1L2 AFF1 AFF2 AFF4 AFG3L1P AFG3L2 AFMID AFTPH AGA AGAP1 AGAP11 AGAP3 AGBL2 AGBL3
AGBL4 AGBL5 AGFG1 AGFG2 AGGF1 AGK AGL AGMAT AGO1 AGO2 AGO3 AGO4 AGPAT1 AGPAT2 AGPAT3 AGPAT4 AGPAT5 AGPS AGRN AGT AGTPBP1 AGTR1 AGTRAP AHCTF1 AHCY
AHCYL1 AHCYL2 AHDC1 AHI1 AHNAK AHNAK2 AHR AHSA1 AHSA2P AHSP AIDA AIF1L AIFM1 AIFM2 AIFM3 AIG1 AIMP1 AIMP2 AIP AIRE AIRIM AJM1 AJUBA AK1 AK2
AK3 AK4 AK5 AK7 AK8 AK9 AKAP1 AKAP10 AKAP11 AKAP12 AKAP13 AKAP5 AKAP7 AKAP8 AKAP8L AKAP9 AKIP1 AKIRIN1 AKIRIN2 AKR1A1 AKR1B1 AKR1B15 AKR1C1 AKR1E2 AKR7A2
AKR7A3 AKR7L AKT1 AKT1S1 AKT2 AKTIP ALAD ALAS1 ALCAM ALDH16A1 ALDH18A1 ALDH1A2 ALDH1A3 ALDH1B1 ALDH1L1 ALDH1L2 ALDH2 ALDH3A2 ALDH4A1 ALDH5A1 ALDH6A1 ALDH7A1 ALDH9A1 ALDOA ALDOC
ALG1 ALG10 ALG10B ALG11 ALG12 ALG13 ALG14 ALG1L1P ALG2 ALG3 ALG5 ALG6 ALG8 ALG9 ALK ALKBH1 ALKBH2 ALKBH3 ALKBH4 ALKBH5 ALKBH6 ALKBH7 ALKBH8 ALMS1 ALOX12
ALOX15 ALOX15B ALOX15P1 ALOX5 ALOXE3 ALPK1 ALPK3 ALPL ALS2 ALS2CL ALX1 ALX4 ALYREF AMACR AMD1 AMDHD1 AMDHD2 AMER1 AMER2 AMER3 AMFR AMIGO1 AMIGO2 AMIGO3 AMMECR1L
AMN AMN1 AMOT AMOTL1 AMOTL2 AMPD2 AMPD3 AMPH AMT AMZ2 AMZ2P1 ANAPC1 ANAPC10 ANAPC11 ANAPC13 ANAPC15 ANAPC16 ANAPC2 ANAPC4 ANAPC5 ANAPC7 ANG ANGEL1 ANGEL2 ANGPT1
ANGPT2 ANGPTL1 ANGPTL2 ANGPTL4 ANGPTL5 ANK1 ANK2 ANK3 ANKAR ANKDD1A ANKEF1 ANKFY1 ANKH ANKHD1 ANKHD1-EIF4EBP3 ANKIB1 ANKK1 ANKLE1 ANKLE2 ANKMY1 ANKMY2 ANKRA2 ANKRD10 ANKRD11 ANKRD12
ANKRD13A ANKRD13B ANKRD13C ANKRD13D ANKRD16 ANKRD17 ANKRD18A ANKRD18B ANKRD18DP ANKRD20A1 ANKRD20A2P ANKRD20A3P ANKRD20A5P ANKRD24 ANKRD26 ANKRD26P3 ANKRD27 ANKRD28 ANKRD29 ANKRD30BL ANKRD31 ANKRD33 ANKRD33B ANKRD34A ANKRD34B
ANKRD35 ANKRD36 ANKRD36B ANKRD36BP2 ANKRD37 ANKRD39 ANKRD40 ANKRD42 ANKRD44 ANKRD45 ANKRD46 ANKRD49 ANKRD50 ANKRD52 ANKRD53 ANKRD54 ANKRD6 ANKRD63 ANKRD65 ANKRD9 ANKS1A ANKS1B ANKS3 ANKS6 ANKZF1
ANLN ANO10 ANO2 ANO3 ANO4 ANO5 ANO6 ANO8 ANOS1 ANP32A ANP32B ANP32E ANPEP ANTXR1 ANTXR2 ANXA1 ANXA11 ANXA2 ANXA2R ANXA3 ANXA4 ANXA5 ANXA6 ANXA7 AOPEP
AOX1 AP1AR AP1B1 AP1G1 AP1G2 AP1M1 AP1S1 AP1S2 AP1S3 AP2A1 AP2A2 AP2B1 AP2M1 AP2S1 AP3B1 AP3B2 AP3D1 AP3M1 AP3M2 AP3S1 AP3S2 AP4B1 AP4E1 AP4M1 AP4S1
AP5M1 AP5S1 AP5Z1 APAF1 APBA1 APBA3 APBB1 APBB1IP APBB2 APBB3 APC APCDD1 APCDD1L APEH APEX1 APEX2 APH1A APH1B API5 APIP APLF APLN APLP1 APLP2 APMAP
APOA1 APOBEC3B APOBEC3C APOBEC3D APOBEC3F APOBEC3G APOC1 APOD APOE APOL1 APOL2 APOL6 APOLD1 APOM APOO APOOL APP APPBP2 APPL1 APPL2 APRT APTX AQP11 AQP3 AQP5
AQR AR ARAF ARAP1 ARAP2 ARAP3 ARC ARCN1 AREG AREL1 ARF1 ARF3 ARF4 ARF5 ARF6 ARFGAP1 ARFGAP2 ARFGAP3 ARFGEF1 ARFGEF2 ARFGEF3 ARFIP1 ARFIP2 ARFRP1 ARG2
ARGLU1 ARHGAP1 ARHGAP10 ARHGAP11A ARHGAP11B ARHGAP12 ARHGAP17 ARHGAP18 ARHGAP19 ARHGAP19-SLIT1 ARHGAP20 ARHGAP21 ARHGAP22 ARHGAP23 ARHGAP24 ARHGAP26 ARHGAP29 ARHGAP31 ARHGAP33 ARHGAP4 ARHGAP40 ARHGAP42 ARHGAP44 ARHGAP5 ARHGAP5-AS1
ARHGAP6 ARHGDIA ARHGDIB ARHGDIG ARHGEF1 ARHGEF10 ARHGEF10L ARHGEF11 ARHGEF12 ARHGEF16 ARHGEF17 ARHGEF18 ARHGEF2 ARHGEF25 ARHGEF26 ARHGEF26-AS1 ARHGEF28 ARHGEF3 ARHGEF37 ARHGEF39 ARHGEF40 ARHGEF5 ARHGEF7 ARHGEF9 ARID1A
ARID1B ARID2 ARID3A ARID3B ARID3C ARID4A ARID4B ARID5A ARID5B ARIH1 ARIH2 ARIH2OS ARK2N ARL1 ARL10 ARL13B ARL14EP ARL15 ARL16 ARL2 ARL2-SNX15 ARL2BP ARL3 ARL4A ARL4C
ARL4D ARL5A ARL5B ARL5C ARL6 ARL6IP1 ARL6IP4 ARL6IP5 ARL6IP6 ARL8A ARL8B ARL9 ARMC1 ARMC10 ARMC2 ARMC3 ARMC5 ARMC6 ARMC7 ARMC8 ARMC9 ARMCX1 ARMCX2 ARMCX3 ARMCX4
ARMCX5 ARMCX5-GPRASP2 ARMCX6 ARMH1 ARMH3 ARMH4 ARNT ARNT2 ARPC1A ARPC1B ARPC2 ARPC3 ARPC4 ARPC4-TTLL3 ARPC5 ARPC5L ARPIN ARPIN-AP3S2 ARPP19 ARRB1 ARRB2 ARRDC1 ARRDC1-AS1 ARRDC2 ARRDC3
ARRDC4 ARSA ARSB ARSD ARSG ARSI ARSJ ARSK ART3 ART4 ART5 ARTN ARV1 ARVCF AS3MT ASAH1 ASAH2B ASAP1 ASAP2 ASAP3 ASB1 ASB13 ASB16-AS1 ASB3 ASB5
ASB6 ASB7 ASB8 ASB9 ASCC1 ASCC2 ASCC3 ASCL1 ASCL2 ASF1A ASF1B ASGR1 ASH1L ASH2L ASIC1 ASL ASNS ASNSD1 ASPH ASPHD1 ASPHD2 ASPM ASPSCR1 ASRGL1 ASS1
ASTE1 ASTN1 ASTN2 ASXL1 ASXL2 ASXL3 ATAD1 ATAD2 ATAD2B ATAD3A ATAD3B ATAD5 ATE1 ATF1 ATF2 ATF3 ATF4 ATF5 ATF6 ATF6B ATF7 ATF7IP ATF7IP2 ATG10 ATG101
ATG12 ATG13 ATG14 ATG16L1 ATG16L2 ATG2A ATG2B ATG3 ATG4A ATG4B ATG4C ATG4D ATG5 ATG7 ATG9A ATIC ATL1 ATL2 ATL3 ATM ATMIN ATN1 ATOH1 ATOH7 ATOH8
ATOX1 ATP10A ATP10D ATP11A ATP11B ATP12A ATP13A1 ATP13A2 ATP1A1 ATP1A1-AS1 ATP1A3 ATP1B1 ATP1B2 ATP1B3 ATP2A1 ATP2A2 ATP2A3 ATP2B4 ATP5F1A ATP5F1B ATP5F1C ATP5F1D ATP5F1E ATP5IF1 ATP5MC1
ATP5MC2 ATP5MC3 ATP5ME ATP5MF ATP5MF-PTCD1 ATP5MG ATP5MJ ATP5PB ATP5PD ATP5PF ATP5PO ATP6AP1 ATP6AP2 ATP6V0A1 ATP6V0A2 ATP6V0B ATP6V0C ATP6V0CP3 ATP6V0D1 ATP6V0E1 ATP6V0E2 ATP6V1A ATP6V1B2 ATP6V1C1 ATP6V1C2
ATP6V1D ATP6V1E1 ATP6V1F ATP6V1G1 ATP6V1G2 ATP6V1H ATP7A ATP7B ATP8A1 ATP8A2 ATP8B1 ATP8B2 ATP8B3 ATP8B5P ATP9A ATP9B ATPAF1 ATPAF2 ATR ATRAID ATRIP ATRN ATRNL1 ATRX ATXN1
ATXN10 ATXN1L ATXN2 ATXN2L ATXN3 ATXN7 ATXN7L1 ATXN7L2 ATXN7L3 ATXN7L3B AUH AUNIP AUP1 AURKA AURKAIP1 AURKB AURKC AUTS2 AVEN AVL9 AVP AVPI1 AVPR1A AVPR1B AXDND1
AXIN1 AXIN2 AXL AZI2 AZIN1 AZIN2 B2M B3GALNT1 B3GALNT2 B3GALT2 B3GALT4 B3GALT6 B3GAT1 B3GAT2 B3GAT3 B3GLCT B3GNT1 B3GNT2 B3GNT3 B3GNT4 B3GNT5 B3GNT7 B3GNT8 B3GNT9 B4GALNT1
B4GALNT2 B4GALNT3 B4GALNT4 B4GALT1 B4GALT2 B4GALT3 B4GALT4 B4GALT5 B4GALT6 B4GALT7 B9D1 B9D2 BAALC BAALC-AS2 BABAM1 BABAM2 BACC1 BACE1 BACE2 BACH2 BAD BAG1 BAG2 BAG3 BAG4
BAG5 BAHCC1 BAHD1 BAIAP2 BAIAP2L1 BAIAP3 BAK1 BAMBI BANF1 BANK1 BANP BAP1 BARD1 BARHL1 BARHL2 BARX2 BASP1 BATF2 BATF3 BAX BAZ1A BAZ1B BAZ2A BAZ2B BBC3
BBIP1 BBLN BBOF1 BBS1 BBS10 BBS12 BBS2 BBS4 BBS5 BBS7 BBS9 BBX BCAM BCAN BCAP29 BCAP31 BCAR1 BCAR3 BCAS2 BCAS3 BCAS4 BCAT1 BCAT2 BCCIP BCDIN3D
BCHE BCKDHA BCKDHB BCKDK BCL10 BCL11A BCL11B BCL2 BCL2A1 BCL2L1 BCL2L10 BCL2L11 BCL2L12 BCL2L13 BCL2L2 BCL2L2-PABPN1 BCL3 BCL6 BCL6B BCL7A BCL7B BCL7C BCL9 BCL9L BCLAF1
BCO1 BCO2 BCOR BCR BCRP3 BCS1L BDH2 BDKRB1 BDKRB2 BDNF BDNF-AS BDP1 BEAN1 BECN1 BEGAIN BEND3 BEND4 BEND5 BEND6 BEST4 BET1 BET1L BEX1 BEX2 BEX4
BFAR BGN BHLHA15 BHLHE22 BHLHE40 BHLHE41 BHMT2 BICC1 BICD1 BICD2 BICDL1 BID BIK BIN1 BIN3 BIRC2 BIRC3 BIRC5 BIRC6 BIVM BKGD BLCAP BLM BLMH BLOC1S1
BLOC1S1-RDH5 BLOC1S2 BLOC1S3 BLOC1S4 BLOC1S5 BLOC1S5-TXNDC5 BLOC1S6 BLVRA BLVRB BLZF1 BMAL1 BMAL2 BMERB1 BMF BMI1 BMP1 BMP2 BMP2K BMP3 BMP4 BMP6 BMP8A BMP8B BMPER BMPR1A
BMPR1B BMPR2 BMS1 BMS1P1 BMS1P4 BNC1 BNC2 BNIP1 BNIP2 BNIP3 BNIP3L BOC BOD1 BOD1L1 BOK BOK-AS1 BOLA1 BOLA3 BOLA3-DT BOLL BOP1 BORA BORCS6 BORCS7 BORCS7-ASMT
BPGM BPHL BPNT1 BPTF BRAF BRAP BRAT1 BRCA1 BRCA2 BRCC3 BRD1 BRD3 BRD7 BRD8 BRD9 BRF1 BRF2 BRI3 BRI3BP BRINP1 BRINP2 BRINP3 BRIP1 BRIX1 BRK1
BRME1 BRMS1 BRMS1L BROX BRPF1 BRPF3 BRSK1 BRSK2 BRWD1 BRWD1-AS1 BRWD3 BSCL2 BSDC1 BSG BSN BSN-DT BSND BSPRY BST1 BST2 BTAF1 BTBD1 BTBD10 BTBD19 BTBD2
BTBD3 BTBD6 BTBD7 BTBD8 BTBD9 BTC BTD BTF3 BTF3L4 BTG1 BTG2 BTG3 BTG4 BTN1A1 BTN2A1 BTN2A2 BTN2A3P BTN3A1 BTN3A2 BTN3A3 BTRC BUB1 BUB1B BUB3 BUD13
BUD31 BYSL BZW1 BZW2 C10orf53 C10orf67 C10orf88 C10orf95 C11orf24 C11ORF48 C11orf58 C11orf65 C11orf68 C11orf71 C11orf87 C11orf91 C11orf96 C12orf42 C12orf43 C12orf56 C12orf57 C12orf60 C12orf71 C12orf75 C14orf119
C14orf132 C14orf39 C14orf93 C15orf40 C15orf61 C16orf46 C16orf86 C16orf95 C17orf100 C17orf107 C17orf58 C17orf75 C18ORF21 C18orf32 C18orf54 C19orf12 C19orf25 C19orf44 C19orf47 C19orf48P C19orf53 C19orf73 C1D C1GALT1 C1GALT1C1
C1orf115 C1orf122 C1orf159 C1orf174 C1orf198 C1orf21 C1orf216 C1orf220 C1orf35 C1orf50 C1orf52 C1orf53 C1orf54 C1orf56 C1orf74 C1orf94 C1QBP C1QL1 C1QL3 C1QL4 C1QTNF1 C1QTNF2 C1QTNF4 C1QTNF6 C1R
C1RL C1RL-AS1 C1S C20orf144 C20orf96 C21orf58 C21orf91 C22orf15 C22orf23 C22orf39 C22orf46P C2CD2 C2CD2L C2CD3 C2CD4A C2CD4B C2CD4C C2CD4D C2CD5 C2orf15 C2orf42 C2orf68 C2orf69 C2orf72 C2orf76
C3 C3orf18 C3orf36 C3orf38 C3orf52 C3orf62 C3orf70 C3orf80 C4orf33 C4orf36 C4orf46 C5orf15 C5orf22 C5orf24 C5orf34 C5orf52 C5orf63 C6orf118 C6orf120 C6orf132 C6orf141 C6orf52 C6orf62 C6orf89 C7
C7orf25 C7orf57 C8G C8orf33 C8orf34 C8orf44 C8orf44-SGK3 C8orf48 C8orf58 C8orf76 C8orf82 C9orf163 C9orf40 C9orf43 C9orf50 C9orf72 C9orf78 C9orf85 CA11 CA12 CA13 CA14 CA2 CA3 CA4
CA5B CA5BP1 CA7 CA8 CAAP1 CAB39 CAB39L CABCOCO1 CABIN1 CABLES1 CABLES2 CABP1 CABYR CACFD1 CACHD1 CACNA1A CACNA1B CACNA1C CACNA1D CACNA1F CACNA1G CACNA1H CACNA1S CACNA2D1 CACNA2D2
CACNA2D3 CACNB1 CACNB2 CACNB3 CACNB4 CACNG2 CACNG4 CACNG6 CACNG8 CACTIN CACTIN-AS1 CACUL1 CACYBP CAD CADM1 CADM2 CADM3 CADM4 CADPS2 CAGE1 CAHM CALB2 CALCB CALCOCO1 CALCOCO2
CALCRL CALD1 CALHM2 CALM1 CALM2 CALM3 CALR CALR3 CALU CALY CAMK1 CAMK1D CAMK2B CAMK2D CAMK2G CAMK2N1 CAMK2N2 CAMK4 CAMKK1 CAMKK2 CAMKMT CAMKV CAMLG CAMSAP1 CAMSAP2
CAMTA1 CAMTA2 CAND1 CAND2 CANT1 CANX CAP1 CAP2 CAPG CAPN1 CAPN10 CAPN15 CAPN5 CAPN7 CAPNS1 CAPRIN1 CAPRIN2 CAPS2 CAPZA1 CAPZA2 CAPZB CARD10 CARD11 CARD16 CARD19
CARD6 CARD8 CARF CARHSP1 CARINH CARM1 CARNMT1 CARNS1 CARS1 CARS2 CASC15 CASC2 CASC3 CASD1 CASK CASKIN1 CASKIN2 CASP10 CASP2 CASP3 CASP4 CASP6 CASP7 CASP8 CASP8AP2
CASP9 CASS4 CAST CASZ1 CAT CATSPER2P1 CATSPERD CATSPERE CATSPERG CATSPERT CAV1 CAV2 CBARP CBFA2T2 CBFB CBL CBLB CBLC CBLL1 CBLN1 CBLN2 CBLN3 CBR1 CBR3 CBR4
CBS CBX1 CBX2 CBX3 CBX3P2 CBX4 CBX5 CBX6 CBX7 CBX8 CBY1 CC2D1A CC2D1B CC2D2A CC2D2B CCAR1 CCAR2 CCBE1 CCDC102A CCDC102B CCDC106 CCDC107 CCDC110 CCDC112 CCDC117
CCDC12 CCDC121 CCDC122 CCDC124 CCDC126 CCDC127 CCDC13 CCDC134 CCDC136 CCDC137 CCDC138 CCDC14 CCDC142 CCDC144A CCDC144BP CCDC144CP CCDC146 CCDC148 CCDC15 CCDC150 CCDC152 CCDC157 CCDC159 CCDC160 CCDC163
CCDC167 CCDC169 CCDC169-SOHLH2 CCDC17 CCDC170 CCDC171 CCDC174 CCDC175 CCDC177 CCDC178 CCDC18 CCDC180 CCDC181 CCDC184 CCDC185 CCDC186 CCDC22 CCDC24 CCDC25 CCDC28A CCDC28B CCDC3 CCDC32 CCDC34 CCDC38
CCDC39 CCDC40 CCDC42 CCDC43 CCDC47 CCDC50 CCDC51 CCDC57 CCDC59 CCDC6 CCDC61 CCDC62 CCDC63 CCDC66 CCDC68 CCDC69 CCDC7 CCDC71 CCDC71L CCDC74A CCDC74B CCDC77 CCDC78 CCDC8 CCDC80
CCDC81 CCDC82 CCDC83 CCDC85A CCDC85B CCDC85C CCDC86 CCDC87 CCDC88A CCDC88C CCDC89 CCDC9 CCDC90B CCDC92 CCDC93 CCDC97 CCDC9B CCL2 CCL20 CCM2 CCNA1 CCNA2 CCNB1 CCNB1IP1 CCNB2
CCNC CCND1 CCND2 CCND3 CCNDBP1 CCNE1 CCNE2 CCNF CCNG1 CCNG2 CCNH CCNI CCNI2 CCNJ CCNJL CCNK CCNL1 CCNL2 CCNO CCNT1 CCNT2 CCNYL1 CCP110 CCPG1 CCR10
CCS CCSAP CCSER1 CCSER2 CCT2 CCT3 CCT4 CCT5 CCT6A CCT6A2P CCT6A3P CCT6B CCT7 CCT8 CCZ1 CCZ1B CD109 CD14 CD151 CD160 CD164 CD1D CD200 CD24 CD248
CD274 CD276 CD2AP CD2BP2 CD302 CD320 CD34 CD38 CD40 CD44 CD46 CD47 CD55 CD58 CD59 CD63 CD68 CD72 CD74 CD81 CD82 CD83 CD8A CD9 CD99L2
CDA CDADC1 CDAN1 CDC123 CDC14A CDC14B CDC16 CDC20 CDC20B CDC23 CDC25A CDC25B CDC25C CDC26 CDC27 CDC34 CDC37 CDC37L1 CDC40 CDC42 CDC42BPA CDC42BPB CDC42BPG CDC42EP1 CDC42EP2
CDC42EP3 CDC42EP4 CDC42EP5 CDC42SE1 CDC42SE2 CDC45 CDC5L CDC6 CDC7 CDC73 CDCA2 CDCA3 CDCA4 CDCA5 CDCA7 CDCA7L CDCA8 CDCP1 CDH11 CDH13 CDH15 CDH18 CDH19 CDH2 CDH23
CDH24 CDH3 CDH4 CDH5 CDH6 CDH7 CDH9 CDHR1 CDHR2 CDIN1 CDIP1 CDIPT CDK1 CDK10 CDK11A CDK11B CDK12 CDK13 CDK16 CDK17 CDK18 CDK19 CDK2 CDK20 CDK2AP1
CDK2AP2 CDK4 CDK5 CDK5R1 CDK5R2 CDK5RAP1 CDK5RAP2 CDK5RAP3 CDK6 CDK7 CDK8 CDK9 CDKAL1 CDKL1 CDKL2 CDKL3 CDKL4 CDKL5 CDKN1B CDKN1C CDKN2A CDKN2A-AS1 CDKN2AIP CDKN2B CDKN2B-AS1
CDKN2C CDKN2D CDKN3 CDNF CDO1 CDON CDPF1 CDR2 CDR2L CDRT15P3 CDS1 CDS2 CDT1 CDV3 CDYL2 CEACAM1 CEBPA CEBPB CEBPD CEBPG CEBPZ CECR2 CELF1 CELF4 CELF5
CELF6 CELSR1 CENATAC CENPS CENPS-CORT CEP15 CFAP100 CFAP119 CFAP161 CFAP184 CFAP206 CFAP20DC CFAP210 CFAP263 CFAP276 CFAP298 CFAP299 CFAP300 CFAP410 CFAP418 CFAP65 CFAP68 CFAP73 CFAP77 CFAP90
CFAP97D1 CHCT1 CHLSN CIMIP2C CIMIP5 CIMIP6 CIROZ CLBA1 CLMB COA8 COQ8A COQ8B COXFA4L3 CPLANE1 CRYBG1 CSTPP1 CYBC1 CYREN CZIB DCPH1 DEMA1 DEPP1 DEUP1 DGLUCY DIPK2A
DMAC2 DMAC2L DNAAF19 DNAAF8 DNAAF9 DNAI7 DOCK8-AS1 DORIP1 DRC2 ECRG4 EMSY EPCIP-AS1 EPOP ERG28 FAAP100 FAAP24 FAM120A2P FAM174C FAM241A FAM241B FBXW10B FERRY3 FIMP1 FIRRM FMC1
FNDC11 FSAF1 GATD3 GET3 GOLM2 GON7 GPAT3 GPAT4 GPRASP3 GRK2 GRK3 HAPSTR1 HDHD5-AS1 HDIP1 HIKESHI HOATZ HPF1 HROB IFTAP IHO1 ILRUN INAVA INSYN1 INTS13 INTS15
IRX2-DT JHY KASH5 KCNJ5-AS1 KICS2 KNL1 KYAT1 KYAT3 LIAT1 LINC01621 LINC02693 LINC02872 LINC02875 LINC02897 LINC02908 LINC02913 LINC03042 LINC03124 LMTK1 LTAP1 LY6S-AS1 MACIR MAIP1 MAPDA MCUB
MEIOC METTL26 MICOS13 MIR1915HG MISO1 MIX23 MOSMO MRNIP MTNAP1 MTRES1 MTRFR MYG1 NAXD NAXE NCBP3 NDUFAF8 NICOL1 NKAPD1 NOCT NOPCHAP1 ODAD1 ODAD2 ODAD3 ODR4 PAK6-AS1
PALM2AKAP2 PAXX PCOTH PEAK3 PEX39 PGCKA1 PGGHG PHAF1 PIERCE1 POLR1G POPDC1 POPDC1-AS1 PRMT2IP PRXL2C PVALEF QNG1 QTGAL RAB5IF RBIS REX1BD RIMOC1 RIOX1 RLIG1 RMC1 RMP64
RNF32-DT RPP38-DT RTL10 RTRAF RUSF1 S1PR3 SAMTOR SELENOH SGF29 SHFL SHLD1 SLF1 SLIRP-OT1 SMIM29 SNHG28 SNHG32 SPACA9 SPINDOC SPMAP1 SPMIP4 SPMIP5 SPOUT1 SPRING1 STMP1 STUM
SVBP TCIM TEDC1 TEDC2 TEX56P TIMM29 TLE5 TMEM121B TMEM132E-DT TMEM250 TMEM266 TMEM267 TMEM268 TOP6BL TRAPPC14 TRIR TRMO TSLIG2 TWNK UQCC6 VMA22 VPS35L VPS50 VSIR WASHC3
WDCP XTBD1 YJU2 YJU2B YWHAH-AS1 ZFTA ZNF22-AS1 ZNG1A ZNG1B ZNG1C ZNG1E
